Relations of Homo sapiens CBX4 in MSigDB transcription factor motif sets, through Pathway Commons

CBX4 has its expression controlled by BPTF; CEBPA; CEBPB; E2F1; EGR1; EGR2; EGR3; GTF2A1; GTF2A2; IRF1; IRF7; IRF8; MEIS1; MIF; NF1; NHLH1; PITX2; STAT1; STAT2; YY1.